regulation of protein secretion (GO:0050708)
Drosophila melanogaster, FlyEnrichr library GO Biological Process 2018

Set type: genes annotated to a Gene Ontology biological process

Genes (13):
- Gtp-bp
- wls (wntless)
- Fam92 (Fam92)
- sel (seele)
- cmpy (crimpy)
- ru (roughoid)
- tsr (twinstar)
- Tomosyn (tomosyn)
- l(2)gl (lethal (2) giant larvae)
- Hip14 (Huntingtin-interacting protein 14)
- daw (dawdle)
- rho-5 (rhomboid-5)
- Erk7 (Extracellularly regulated kinase 7)
